rno-miR-673-5p
Rattus norvegicus, miRDB v6.0

Method: targets predicted by MirTarget, scored from 50 to 100; a score above 80 is most likely real

Predicted targets, score 80 to 90 (93):
- Pkn2 (protein kinase N2)
- Id4 (inhibitor of DNA binding 4)
- Prl2a1 (prolactin family 2, subfamily A, member 1)
- Zfp74 (zinc finger protein 74)
- Kiaa0319l (KIAA0319 like)
- Trappc8 (trafficking protein particle complex subunit 8)
- Tsc22d2 (TSC22 domain family, member 2)
- Akirin1 (akirin 1)
- Cnr1 (cannabinoid receptor 1)
- C8h11orf87 (similar to human chromosome 11 open reading frame 87)
- Hoga1 (4-hydroxy-2-oxoglutarate aldolase 1)
- Mrm3 (mitochondrial rRNA methyltransferase 3)
- Nrarp (Notch-regulated ankyrin repeat protein)
- Angel2 (angel homolog 2)
- Slc6a17 (solute carrier family 6 member 17)
- Gxylt1 (glucoside xylosyltransferase 1)
- Limk2 (LIM domain kinase 2)
- Ankrd44 (ankyrin repeat domain 44)
- Gsdme (gasdermin E)
- Dcun1d4 (defective in cullin neddylation 1 domain containing 4)
- Trim65 (tripartite motif-containing 65)
- Homer1 (homer scaffold protein 1)
- Zmym4 (zinc finger MYM-type containing 4)
- Fbxo34 (F-box protein 34)
- Patz1 (POZ (BTB) and AT hook containing zinc finger 1)
- Hmgn1 (high mobility group nucleosome binding domain 1)
- Chrna5 (cholinergic receptor nicotinic alpha 5 subunit)
- Ankrd17 (ankyrin repeat domain 17)
- Sema4c (semaphorin 4C)
- Slc25a53 (solute carrier family 25, member 53)
- Abhd17b (abhydrolase domain containing 17B, depalmitoylase)
- Nabp1 (nucleic acid binding protein 1)
- Sike1 (suppressor of IKBKE 1)
- Edrf1 (erythroid differentiation regulatory factor 1)
- Myh9 (myosin, heavy chain 9)
- Arl6ip1 (ARL6 interacting reticulophagy regulator 1)
- Tardbp (TAR DNA binding protein)
- Nxph1 (neurexophilin 1)
- Zmat3 (zinc finger, matrin type 3)
- Coa5 (cytochrome C oxidase assembly factor 5)
- Ugcg (UDP-glucose ceramide glucosyltransferase)
- Tmem170b (transmembrane protein 170B)
- Ggct (gamma-glutamyl cyclotransferase)
- E2f7 (E2F transcription factor 7)
- Pex26 (peroxisomal biogenesis factor 26)
- Trmt6 (tRNA methyltransferase 6 non-catalytic subunit)
- Ttyh3 (tweety family member 3)
- Amotl2 (angiomotin like 2)
- Fbxo46 (F-box protein 46)
- Syk (spleen associated tyrosine kinase)
- Foxi1 (forkhead box I1)
- Plekhj1 (pleckstrin homology domain containing J1)
- F2r (coagulation factor II (thrombin) receptor)
- Tnpo1 (transportin 1)
- Bbs1 (Bardet-Biedl syndrome 1)
- Vma12 (vacuolar ATPase assembly factor VMA12)
- Slc35a3 (solute carrier family 35 member A3)
- Vdac3 (voltage-dependent anion channel 3)
- Slc35f1 (solute carrier family 35, member F1)
- Pkia (cAMP-dependent protein kinase inhibitor alpha)
- St6galnac3 (ST6 N-acetylgalactosaminide alpha-2,6-sialyltransferase 3)
- Rnf111 (ring finger protein 111)
- Dmrt3 (doublesex and mab-3 related transcription factor 3)
- Adamtsl3 (ADAMTS-like 3)
- Gata2 (GATA binding protein 2)
- Il6r (interleukin 6 receptor)
- Hat1 (histone acetyltransferase 1)
- Clk2 (CDC-like kinase 2)
- Nap1l5 (nucleosome assembly protein 1-like 5)
- Rsph14 (radial spoke head 14 homolog)
- Dusp2 (dual specificity phosphatase 2)
- Pknox2 (PBX/knotted 1 homeobox 2)
- Prr9 (proline rich 9)
- Vgf (VGF nerve growth factor inducible)
- Cdc25b (cell division cycle 25B)
- Zdhhc8 (zDHHC palmitoyltransferase 8)
- Cth (cystathionine gamma-lyase)
- Tfap2b (transcription factor AP-2 beta)
- Nptn (neuroplastin)
- Tmem178b (transmembrane protein 178B)
- Odf2 (outer dense fiber of sperm tails 2)
- Ago1 (argonaute RISC component 1)
- Zhx1 (zinc fingers and homeoboxes 1)
- Tmem273 (transmembrane protein 273)
- Tox (thymocyte selection-associated high mobility group box)
- Shroom2 (shroom family member 2)
- Pdia5 (protein disulfide isomerase family A, member 5)
- Chka (choline kinase alpha)
- Pianp (PILR alpha associated neural protein)
- B3gnt7 (UDP-GlcNAc:betaGal beta-1,3-N-acetylglucosaminyltransferase 7)
- Fam98a (family with sequence similarity 98, member A)
- Wdr37 (WD repeat domain 37)
- Cdip1 (cell death-inducing p53 target 1)

Predicted targets, score 90 to 100 (55):
- Acly (ATP citrate lyase)
- Adrb2 (adrenoceptor beta 2)
- Apaf1 (apoptotic peptidase activating factor 1)
- Arfgef1 (ARF guanine nucleotide exchange factor 1)
- Arl4c (ARF like GTPase 4C)
- Bcor (BCL6 co-repressor)
- Bdnf (brain-derived neurotrophic factor)
- Btg2 (BTG anti-proliferation factor 2)
- C2cd5 (C2 calcium-dependent domain containing 5)
- Cald1 (caldesmon 1)
- Capn15 (calpain 15)
- Cdh1 (cadherin 1)
- Cnot1 (CCR4-NOT transcription complex, subunit 1)
- Csnk1d (casein kinase 1, delta)
- Cxcl14 (C-X-C motif chemokine ligand 14)
- Cyp2a3 (cytochrome P450, family 2, subfamily a, polypeptide 3)
- Dipk1a (divergent protein kinase domain 1A)
- Dnajc5b (DnaJ heat shock protein family (Hsp40) member C5 beta)
- Dpf1 (double PHD fingers 1)
- Dpyd (dihydropyrimidine dehydrogenase)
- Fzd4 (frizzled class receptor 4)
- Gca (grancalcin)
- Gcc2 (GRIP and coiled-coil domain containing 2)
- Gpr83 (G protein-coupled receptor 83)
- Hace1 (HECT domain and ankyrin repeat containing, E3 ubiquitin protein ligase 1)
- Kbtbd8 (kelch repeat and BTB domain containing 8)
- Kctd8 (potassium channel tetramerization domain containing 8)
- Klhdc3 (kelch domain containing 3)
- Kmt5b (lysine methyltransferase 5B)
- Maip1 (matrix AAA peptidase interacting protein 1)
- Map1b (microtubule-associated protein 1B)
- Mark1 (microtubule affinity regulating kinase 1)
- Miga2 (mitoguardin 2)
- Mmd (monocyte to macrophage differentiation-associated)
- Ncald (neurocalcin delta)
- Necap1 (NECAP endocytosis associated 1)
- Nedd1 (NEDD1 gamma-tubulin ring complex targeting factor)
- Nlk (nemo like kinase)
- Pds5b (PDS5 cohesin associated factor B)
- Ptprc (protein tyrosine phosphatase, receptor type, C)
- Rbfox1 (RNA binding fox-1 homolog 1)
- Rpgrip1l (Rpgrip1-like)
- Runx1 (RUNX family transcription factor 1)
- Sesn1 (sestrin 1)
- Slc25a25 (solute carrier family 25 member 25)
- Slc7a11 (solute carrier family 7 member 11)
- Tbc1d10b (TBC1 domain family, member 10b)
- Tcf7l2 (transcription factor 7 like 2)
- Tnrc6b (trinucleotide repeat containing adaptor 6B)
- Usp25 (ubiquitin specific peptidase 25)
- Usp45 (ubiquitin specific peptidase 45)
- Usp9x (ubiquitin specific peptidase 9, X-linked)
- Vav2 (vav guanine nucleotide exchange factor 2)
- Zbtb10 (zinc finger and BTB domain containing 10)
- Zfp36 (zinc finger protein 36)
